Organism: Homo sapiens
Source: Harmonizome dataset GeneRIF Biological Term Annotations
Set type: biological term
Association: gene-biological term associations from literature-supported statements describing functions of genes
Measurement: association by literature curation

Genes (354):
AADAC ACY3 ADI1 ADIPOQ AFP AGO2 AKT1 ANGPTL3 ANXA2 APOB APOBEC3G APOC1 APOC4 APOE ARF1 ARFGAP1 ASNSD1 ATF6 ATG7 ATM BAX BCL2 BCL2L11 BCL6 BID
BLVRA BSCL2 BST2 C1QBP C3 C4A C4B C5 CASP7 CCL2 CCL5 CCR2 CCR5 CD209 CD247 CD36 CD40 CD40LG CD46 CD55 CD59 CD81 CDH1 CDKN1A CERT1
CES1 CFLAR CHEK2 CHUK CLDN1 CLDN6 CLDN9 CLEC4C CLEC4M CNR1 CNR2 COL3A1 CRISP3 CSNK1A1 CSNK2A1 CTLA4 CTNNB1 CTSS CX3CL1 CXCL10 CXCL11 CXCL8 CYP1A1 CYP27B1 DDX3X
DDX6 DHCR24 DHX9 DICER1 DLC1 DPP4 EGFR EIF2AK2 EIF2S1 EIF3A EIF3I ELAVL1 ENPP1 EPHA2 EPO ERBB2 EWSR1 EZR FABP1 FAS FASLG FASN FCAR FCN2 FDFT1
FGB FKBP8 FOS FOXA2 FOXO1 FOXP3 FTH1 GALNT8 GBF1 GFUS GHRL GOLM1 GOLPH3 GP6 GPT HACD3 HAMP HAVCR2 HAX1 HFE HGS HIF1A HLA-A HLA-B HLA-C
HLA-DPB1 HLA-DQB1 HLA-DRB1 HLA-E HLA-G HMOX1 HNF1A HNRNPA1 HNRNPH1 HNRNPL HSP90AA1 HSP90B1 HSPA1A HSPA5 HSPD1 ICAM1 ICOS IFITM1 IFN1@ IFNA1 IFNAR1 IFNB1 IFNG IFNL1 IFNL3
IFNL4 IFNLR1 IGF1 IGF2 IGF2BP1 IGFBP1 IGH IGKV3-20 IKBKE IL10 IL12B IL18 IL19 IL1B IL2 IL20 IL21 IL22 IL4 IL6 IL7 IL7R ILF2 INS IRF1
IRF3 IRF7 IRF9 IRS1 IRS2 ISG15 ITGA2 ITPA JUN KCNB1 KIR2DL2 KIR2DL3 KIR2DS2 KIR2DS4 KIR3DL1 KIR3DS1 KLF2 KLRK1 KRT8 LCK LDLR LEP LEPR LGALS9 LPL
LTA MAP1LC3A MAPK14 MAVS MBL2 MDM2 MICA MIR122 MIR130A MIR141 MIR152 MIR155 MIR196B MIR200C MIR208B MIR21 MIR27A MIR345 MIR491 MIR499A MIRLET7B MKI67 MMP9 MPO MS4A1
MSN MSR1 MT1A MTTP MX1 MYC NFATC2 NFE2L2 NFKB1 NOTCH1 NOTCH3 NPM1 NPPB NR1H3 OAS1 OAS3 OCLN OSBP OSBP2 P2RX4 PAK1 PCK1 PCK2 PDCD1 PDGFB
PDPK1 PFDN5 PHB1 PI4KA PI4KB PIAS1 PKN2 PLAUR PLIN3 PLSCR1 PML PNPLA3 PON1 PPARG PPARGC1A PPIA PPIB PSMA3 PSME3 PTBP1 PTEN PTGS2 PTPN13 PTPN2 RAB18
RDH11 RDX RELA RIGI RNASEL RPL18A RPS4X RPS6KB1 RSAD2 RTRAF SAA1 SCARB1 SCARB2 SCLY SDC1 SDC2 SEMA4D SEPTIN6 SERPINA1 SERPINB3 SFRP1 SLC2A1 SLC2A2 SMAD3 SMYD3
SOCS2 SOCS3 SOST SPINK1 SPP1 SRCAP SREBF1 SSB STAT1 STAT2 STAT3 STAU1 STING1 SYNCRIP TARBP2 TBC1D8 TBK1 TERT TFRC TGFB1 TGFBR1 TIMP1 TLR2 TLR3 TLR4
TLR7 TLR8 TNF TNFRSF10A TNFRSF11B TNFRSF1B TNFSF10 TNFSF13B TNK2 TNRC6A TP53 TRAF2 TRAF5 TRAF6 TSN UBQLN1 ULBP1 VAPA VAPB VEGFA WNT1 WNT3A XPC XRCC5 XRCC6
XRN1 XRN2 YTHDC2 YY1

Gene list: hcv
